Organism: Xenopus laevis
Source: Alliance of Genome Resources disease annotations
Evidence codes: IEA electronic annotation

Associated genes (2):
- adgrg2.S (adhesion G protein-coupled receptor G2 S homeolog): implicated via orthology, IEA based on ADGRG2 (Hsa)
- adgrg2.L (adhesion G protein-coupled receptor G2 L homeolog): implicated via orthology, IEA based on ADGRG2 (Hsa)

Disease: X-linked congenital bilateral absence of vas deferens
A congenital bilateral absence of vas deferens that has material basis in mutation in the ADGRG2 gene on chromosome Xp22.13.
Identifier: DOID:0111863
Synonyms: ADGRG2-RELATED CONDITION; CBAVDX; congenital bilateral aplasia of vas deferens, X-linked
Parent terms: is a congenital bilateral absence of vas deferens
